ZNF598 human tf ARCHS4 coexpression
Homo sapiens, Enrichr library ARCHS4 TFs Coexp

Set type: genes whose expression correlates most with the named gene across public RNA-seq samples
Resource: http://amp.pharm.mssm.edu/archs4

Genes (299):
SRF, TTLL12, BAG6, DAZAP1, SF3A2, PKN3, MAZ, ADAM15, RNF126, SART1, HNRNPUL1, RECQL4, TMEM250, PPAN-P2RY11, ZNF768, FGFRL1, MCM2, OGFR, SYMPK, PIEZO1, TELO2, SRCAP, CLPTM1, TCF3, SLC7A1,
DNM2, FBXL19, CARM1, UBALD1, DDX54, HCFC1, NUP210, TRIM28, RHOT2, MYBBP1A, RANGAP1, PPP1R12C, PPP1R14B, STK11, DVL1, UPF1, SRM, TRAP1, KLHL17, HDGF, SREBF2, E2F1, ZDHHC8, POLD1, DIAPH1,
ATXN2L, CIZ1, RPL8, BRD2, POLE, MOGS, STUB1, LMF2, ADCY3, PCNX3, ANKRD52, CAD, YKT6, SND1, AXIN1, INO80E, ENTR1, MED15, SMG5, PPP6R1, ACIN1, RP11-958N24.1, CNOT3, RBM42, ATXN7L3,
SNRPA, SZRD1, SLC52A2, PTGES2, MINK1, CAPN15, SLC4A2, PTPN23, GTF3C1, UBA1, BTBD2, MTA1, BOP1, SF1, TNRC18, SDF4, ZMIZ2, PKMYT1, INCENP, RAVER1, EML3, NELFB, TRABD, ZNF865, NUP188,
NEURL4, PKN1, SCAF1, H2AX, PELP1, SMARCD2, GCN1, EIF5A, NOP9, DUS1L, ATP13A1, IRF2BP1, SAPCD2, SRRM2, SLC1A5, GAK, HSF1, POM121, FBRS, SH3GLB2, LZTS2, EEF2, POLG, PES1, MAFK,
NCOR2, CDT1, EDC4, CHTF18, USP19, MAPKAPK2, SNAPC4, ZNF512B, UBE2M, EIF3B, SPINDOC, ATF4, REPIN1, CHERP, FLII, VARS1, CLASRP, PRKCSH, LENG8, PRR12, DCAF15, TOMM40, NOP14, ZNF316, ANAPC2,
NDOR1, ARFGAP1, PPP1R9B, ALYREF, BLTP2, GANAB, KLF16, ACTN4, CDC37, FZR1, SBF1, P4HB, WDR5, SEC16A, DHX38, SUPT6H, PLXNB2, RPS2P5, ERF, ARHGDIA, EIF4G1, PKD1P1, KHSRP, KMT2B, CSK,
PRR22, DDX11, SREBF1, LRFN4, SRRT, SETD1A, TCOF1, MGAT4B, H1-10, AKT1S1, APH1A, RPS2, USF2, HNRNPUL2-BSCL2, GTPBP6, IMPDH1, MYBL2, ZNF777, INPPL1, MBD3, EMD, ELK1, PPAN, TRMT61A, FBRSL1,
CLCN7, SLC25A10, RABL6, NOC2L, TBC1D9B, RPUSD1, UBTF, ATAD3B, NACC1, TAF1C, SENP3, GSK3A, XAB2, MEN1, ITPR3, LONP1, PRPF8, CPSF7, RAB35, GATAD2A, INTS1, THOP1, PRRC2A, KIAA2013, CLUH,
ZC3H7B, CPSF1, SNRNP70, NCLN, GNB2, WIZ, IRAK1, SLC27A4, SF3A1, HNRNPL, RPL28, DOT1L, BCL9L, PRPF19, HIRA, CDK16, CSNK1G2, TAOK2, SCYL1, BAX, REXO1, AKT1, ATAD3A, MAP2K2, ILF3,
PFKL, LRRC45, PSMD3, RAI1, UBE2S, EIF3G, STRN4, HGS, SUPT5H, RNF40, CEP170B, RPS6KA4, HNRNPAB, FUS, RPL29, YBX1, LMNB2, POLRMT, CCAR2, DLST, AP3D1, MTA2, IPO4, SCRIB, CENPB,
PTBP1, TMEM259, SSRP1, KDM5C, SEPTIN9, ZNF282, EEF1D, DHX37, SBNO2, CHAF1A, ZMYND19, SLC2A4RG, SMPD4, AP1B1, ZNF787, TRMT2A, RPTOR, E2F4, TRAF7, INF2, HDAC10, AKT2, RCC2, CIC
